Organism: Homo sapiens
Source: Enrichr library GWAS Catalog 2025
Set type: genes mapped to variants associated with a trait
Resource: https://www.ebi.ac.uk/gwas

Genes (142):
GBF1, LMO3, CADM2, LYL1, LARGE1, CAMKV, AXDND1, PPP2R2D, ARMH3, CTNND1, GPM6A, TEAD1, EXOC4, PITPNM2, IL27, GRK4, NMS, TBCE, RNF123, CDH4, ZSWIM6, ARAP1, THSD7A, SEMA3F, DPYD,
PCDH17, ZMIZ2, CAMK1D, GPX1, MEF2C, TET2, PIK3C2B, FOXP2, SAMD9, FASTKD5, TNRC6A, NOP14, BLTP1, TCF4, IP6K2, ARHGAP15, SMARCC1, NDUFAF2, IP6K1, TRAIP, EFNA5, LONRF2, SEMA6D, ATXN1, NUPR1,
MGST1, MARCKS, VWC2L, CACNA1I, BCL11A, ADGRB2, HPS6, KMT2E, CRHR1, PRIMA1, MCM9, FHL2, UBOX5, TRAF5, ATF7IP, LRRN2, FNIP2, ST3GAL3, AK5, OGA, NEGR1, IKZF4, CCT3, CHST10, BARHL2,
CELF4, TAFA4, TCTA, PINK1, GLCCI1, TGM5, SGIP1, TRPM7, KDM4A, BRINP1, CENPW, JADE2, PTPRF, ADD1, DCC, SLC22A23, UMAD1, RHOA, TTLL11, PTPRT, PRKD1, PDE2A, BSN, SIK2, AFF3,
MON1A, NPC1, RABEP2, RTL6, FOXP1, ERBB3, ELOVL7, WIPF2, SGSM2, MSANTD1, DAB1, MAPT, ERBB4, MAML3, LRRC14, HTT, LRP1B, HABP4, EXT1, TANK, CTNNA3, REEP3, CDC25A, RBM6, PPA2,
CDH2, CNOT4, JMJD1C, EMP1, FARP1, PURG, LINGO1, MAST4, ROPN1, SPATS2L, CALN1, USP4, MAP3K20, STK24, FGF8, RARS2, LUZP2

Gene set: HOUSEHOLD INCOME (MTAG)
